Gene set: PMC7877913-elife-59629-supp1.xlsx-CG SO2SD rMSN 3 00-TOR List 12 Out Of 210 RORC
Species: Homo sapiens
Database: Enrichr library Rummagene transcription factors
Study: PMC7877913
Set type: gene sets mined from supplementary tables of open-access papers
Resource: https://rummagene.com/

Genes (12):
AIM2, ATAD2, ATR, EZH2, MRE11, MTF2, POT1, RAD50, RIT1, SMARCA4, TROAP, TTK
